Organism: Sus scrofa
Source: Gene Ontology annotations
Aspect: biological process
Evidence codes: IBA biological aspect of ancestor; IEA electronic annotation; ISS sequence or structural similarity

Genes annotated directly (2):
- MDK (midkine): involved in, IEA
- F2RL1 (F2R like trypsin receptor 1): involved in, ISS; IEA

Genes annotated directly: involved in, IBA (19):
A0A8W4F7R3 P49879 IFNB1 LOC100156936 LOC100737904 IFNE LOC100155760 IFN-OMEGA-7 IFN-OMEGA-2 IFN-ALPHA-15 CD74 IFN-ALPHA-10 A0A5G2QHB7 IFN-OMEGA-5 IFN-DELTA-2 IFN-DELTA-6 IFN-ALPHA-8 A0A4X1W6J7 IFN-ALPHA-1

Further genes annotated to more specific terms (28):
BATF, ENTPD7, EOMES, GATA3, ICAM1, IL10, IL6, IL6R, IRF4, ITGAL, KMT2A, LY9, MEN1, MTOR, NFKBIZ, PLXNA1, SEMA4A, SLAMF6, SPN, STAT3, STX11, STXBP2, TBX21, TMEM98, TNFSF18,
TREM2, TYROBP, VAMP8

GO term: T cell activation involved in immune response
The change in morphology and behavior of a mature or immature T cell resulting from exposure to a mitogen, cytokine, chemokine, cellular ligand, or an antigen for which it is specific, leading to the initiation or perpetuation of an immune response.
Identifier: GO:0002286
Parent terms: is a lymphocyte activation involved in immune response; is a T cell activation
Child terms with annotated genes: alpha-beta T cell activation involved in immune response (19); T cell activation via T cell receptor contact with antigen bound to MHC molecule on antigen presenting cell (5); T cell differentiation involved in immune response (19); T cell proliferation involved in immune response (1); cytotoxic T cell degranulation (3)
